Organism: Mus musculus
Source: Enrichr library TRANSFAC and JASPAR PWMs (part 2 of 2)
Set type: genes with a predicted binding motif of a transcription factor near the promoter
Resource: http://jaspar.genereg.net/html/DOWNLOAD/

Genes, continued:
Cfap20dc, Serpini1, Homez, Art2b, Tmem126a, Aarsd1, Vmn1r79, Oprm1, Slc30a6, Or5b102, Pex11a, Crb1, Abca6, Cstf2t, Ccdc7a, Or2a51, Lce1a2, Nms, Plk4, Defa38, Glp2r, Cyp2c38, Vmn2r8, Wwtr1, Ppp1r3c,
Vmn1r188, Ms4a4c, Tradd, Mstn, Acbd7, Sfrp2, Tas2r137, Qtman, Tkfc, Lrrc37, Serf2, S100a11, Pate3, Hycc2, Lrit1, Tas2r104, Or5ac17, Psmc3, H2bc15, Chmp7, Zfp770, Esr1, Tvp23b, Dusp19, Mylk4,
Bcl11a, Tor1aip2, Vmn1r238, Exosc2, Bace2, Saa1, H2-M2, Krtap5-4, Esp23, Cfap52, Lacc1, Klra22, Krt79, Rab5b, Or1e25, Henmt1, Frem2, Slc35h1, Tas2r144, Gm815, Bst1, Klra19, Btf3, Sdha, 4933402J07Rik,
Capn13, Defb50, Or1aa2, Fcho1, Mss51, Or52e15, Or52ab4, Met, Fbxl3, Vmn2r42, Dnajc5b, Pdcl3, Fxyd2, Vmn1r29, Rnf130, Aadac, Col6a6, Nup42, Hyal1, Pls3, Xdh, Tas2r139, Ap5m1, Tph2, Ndufa10,
Tet1, Pebp4, Ociad2, Vmn1r66, LOC547349, Cyp2c23, Thbs4, Or52a20, Sprn, Or6c216, H3c8, Impact, Hap1, Vamp1, Sf3b3, Pim2, Or4k40, Cdh26, Sgcz, LOC100040786, Gm5458, Or5ak24, Alb, Elovl1, Amy1,
Crim1, Herpud1, Or5al6, Vmn1r32, Atp7b, Fez1, Igbp1b, Pramel12, Zfp473, Rilp, Rit1, Defb41, Rusc1, Pcdhb17, Daam1, Pira4, Hibch, Slc2a3, Gsta1, Wfdc6a, Tas2r123, Slfn4, Slc17a1, Cstad, Proser2,
Ube2r2, Evi5, Cox7b2, Rnf14, Or11q2, Lsr, Dnajc12, Tmem9b, Or52ad1, B3galt5, Me1, Rrp7a, Coro1b, Vmn2r7, Rhox3e, Armcx3, Zfp263, Nufip1, BC030500, Vmn2r102, Tnrc18, H2al1o, Daam2, Or6c69c, Zfand4,
Or2w4, Vmn1r143, Pramel55, Ifnk, Ccl3, Pate12, Fam187a, Homer2, Prlh, Or5b117, Hoxa9, Aqp4, Washc2, Rtn4ip1, Il36a, Chd5, Cst11, Vmn1r24, Vmn1r178, Txndc2, Gm5409, Acvr1c, Sytl4, Rrp1, Or2ag12,
Tnn, Antxr2, Or52n4, Mageb5, Vmn1r255, Or4c103, Brd10, Vit, Alox5, Glyat, Arhgef3, Sox15, Ciroz, Abhd10, Fam133b, Mecom, Dqx1, Vmn2r66, Ptchd4, Polg2, Spink14, Garin4, Cfap47, Pcdhgb5, Rad51b,
Chkb, Semg1, Eaf2, Vmn2r33, C9, Defa27, Pcdha4b, Cdk5, Glb1l3, Pramel3a, Frmd4a, Fgfr4, Or6c70, Ahsa1, Or10ag54, Asb18, Or51a7, Ica1, Tnfsf11, Krt27, Slc25a29, Hoxb7, Vmn1r151, Cep170, Or8g33,
4930550C14Rik, Il2, Or2n1d, Pira7, Endou, Adgre1, Nipsnap3a, Dthd1, Sik3, Opn5, Ankmy1, Fcrl2, Vmn1r240, Adcyap1, Zfp768, Lce3c, ADSS, Wdr31, Or7a41, Or56a4, Fpr2, Supt7l, Acsl6, Rnft1, Or51a25,
Gata6, Tent2, Or9i1b, Rbpj, Fer, Prdx6, Apbb2, Or5w12, Tiam2, Vmn2r76, Cnbd2, Zfp317, Mid1, Vmn1r22, C2cd5, Vmn1r55, Enthd1, Rftn2, Obi1, Or8c17, Or4f52, Or9k2, Ifrd2, P2ry1, Qrfprl,
Gins3, Entpd7, Or5an1c, Ca13, Or4f61, Cd36, Rsph4a, Ggact, Pate13, Chfr, Clec4b1, Zscan2, Or2d2b, Cldn14, Ctsz, Or3a1, Or2t46, H2al1m, Cep162, Rnf20, Gm1322, Hdac6, Cstdc1, Fscb, Or8g24,
4932415M13Rik, Angptl3, C8b, Foxred1, Snx3, Ssbp1, Or2y1f, Abcb11, Vmn2r54, Obox1, Cldn10, Pabpc5, Pcdhgc5, Gm4952, Ccdc122, Arfgap1, Haus6, Zc3h10, Mfn1, Zfp568, Or4k5, H2-Eb1, Rap1gds1, Rasgef1c, Chil3,
Tmem267, Zic1, Or7g25, Gpi1, Clec2m, Ovgp1, Nup210, Or4p7, Or9i14, Tfap2b, Vmn2r37, Or5l14, Pla2g2d, Aoah, Vmn1r249, Cops3, Cnga4, Mtnr1b, Lipi, Klra7, Mapkap1, Ecm2, Krt10, Tmem52, Ermardl1,
Dnaaf11, Or8c9, Fbxw7, Ascl3, Rasl11b, Stbd1, Abracl, Grk1, Coq10a, Mbp, Prg2, Hlf, Catsperg1, STRA13, Col1a1, Vmn2r98, Pabpc6, Vmn1r137, Olfml3, Gm14744, Lonp2, Epc1, Cma2, Il1rapl1, Tmod2, Il20rb,
Zfp512b, Pabpn1l, Cntnap2, Gzmk, Cwc22rt2, Clec4f, Oosp3, Or6z3, Uchl1, Madcam1, Pnpla6, Reg3g, Pip4p2, Patj, 4930503B20Rik, Fyb1, Satl1, Or11h7, Cntfr, Fam151b, Fbxo8, Skint2, Nkap, Tpm2, Or6c76,
Gm11437, Zfp708, Or5b109, Bag2, LOC100042428, Zc2hc1b, Sh3bp5l, Stk3, Or8k20, Tmc1, Dcaf8l, Ppp1r35, Rergl, Mgst2, Vmn1r250, Or8g20, Tldc2, Grik3, Ippk, Csprs, Trim30a, Poll, Cps1, B3galt4, Lage3,
Gorab, Odad4, Rpl32l, Prkg1, Prr19, Krtap4-27, Ccdc80, Prl3d2, Cyp4f37, Tmx4, Zmynd8, Gatd3a, Snx10, Atp6v1f, Chst10, Cracr2b, Mak, Alpk3, Bphl, Hoxd10, Larp4b, Vmn1r229, Skint1, Or5d41, Isx, Tinag,
Flywch1, Osbpl1a, Vmn1r53, Tomm20, Tmem237, Gm5544, Sri, Or51v14, Greb1l, Epdr1, Rab32, Klk1b9, H2-Q4, Ddx25, Trim28, Pus10, Tcstv5a, Pp2d1, Or8k53, Cpne9, Isca2, Col3a1, Mpp3, Farsb, Fut9,
Phox2a, Cox6a2, Lrrc52, Nap1l2, Homer1, Or6b9, Spint3, Mapkapk3, Med15, Sval1, Gm10665, Sfxn5, Poldip2, Vmn1r126, Or5ac24, Ifi27, Vmn2r68, Bmp15, Pik3ip1, Gtf2ird2, Omg, Or2w6, Fbxo15, Vmn2r65, Mmp8,
Mat2b, Shmt1, Ackr3, Ugt8a, Moap1, Nox1, Slc10a3, Riok1, Or10ag2, Ssxb3, Edem3, Mzb1, Cdh12, Usp11, Defa42, Otoa, Prex2, Dek, Syne1, Nr4a3, Nckap5, Or6c201, Sh2b1, Foxe3, Kcnh6,
Yipf3, Pcdha4, Tcp10c, Gpr19, Nfia, Gpm6b, Ermn, Ace2, Cpeb2, Evl, Usp9y, Tph1, Lhfpl1, Txnl1, Camk2d, Or7g33, Vmn1r114, Atp1b4, Mindy3, Mrpl52, Or5k1b, Fbrsl1, Nmbr, Atp2c1, Prl3a1,
C1qc, Or2t1, Abcb1b, Or8k18, F5, Plxdc2, Reg1, Or52s19, Iqcf3, Or8g22, Btbd8, Gjb1, Or5d37, Ccdc9, Gss, Rit2, Or4p18, Itln1, Tbc1d15, Morn5, Abcd4, Hbb-y, Vmn1r173, Eci2, Defb42,
Pate7, Gba1, Lipt1, Zfp260, Lce1g, Or52e3, Nudt8, Clec4e, Sox1, Vmn1r94, Speer4a2, Tas2r121, Cwc22rt5, Twist1, Or8b35, Arhgap36, Snx18, Ofcc1, Col9a1, Bend5, Or52n4b, Slc26a3, Or2h2c, Or8s10, Slfn5,
Or10a3, Ncoa3, Zkscan5, Rnf181, Pcdhb18, Vmn1r112, Cfp, Gng2, Or2b2b, Or6x1, Npm2, Tagln2, Gstk1, Magee1, Pudp, Esp4, Gjb6, Gon4l, Fmo9, Nlrp5, Or7g18, Furin, Ccdc110, Ppm1f, Rac1,
Nlrp9b, Mtmr4, Habp2, Nedd4, Ppp1r3a, Prkcz, Marveld2, Pcdhb6, Ptger4, Traf3ip3, Saxo5, Ifna4, Mettl14, Or3a4, Septin12, Rfx5, Sult2a5, Cdkn2a, Pnpla3, Clk1, Tyms, BC026782, Cd28, Pacsin2, Hpf1,
Hamp2, Or52r1b, Rock1, Vmn2r22, Klhl9, Matr3, Cyp2c37, Ttc32, Or51b4, Or4p8, Zfp871, Abi2, Chn2, Zfp827, Defa43, Kcnb1, Usp30, Terf2, Enoph1, Adck1, Vkorc1, Kcnh5, Rhox4e, Ccdc7b, Ythdf3,
Aadacl2fm1, Tcl1b3, Hectd3, Fam162b, Ccr5, Zfp318, Psd3, Or12e13, Clec16a, Rpl28, Syt11, Adcy2, Frrs1, Or6c3, Or2t29, Klhl30, Rpl30, Sprr2a1, Slc9a4, Tjp2, Mrpl16, Rfesd, Vmn1r116, Ankef1, Trmt44,
Sema4a, Gid8, Fgfr1, Clec1b, Arl5a, Smr2l, Ranbp17, Or8k24, Vmn2r112, Tcp10b, Or56b2j, Mmachc, Npvf, Morf4l2, Vmn2r43, Dars1, Cpq, Il11ra2, Smarcal1, Net1, Pacrgl, Mmp23, Lix1, Cyp4v3, Clpx,
Sec14l4, Glra1, Zfc3h1, Slc25a36, Ist1, Anapc13, B3galt1, Gjd3, Smarce1, Ipo7, Amd1, Nefl, Lrrc42, Tm4sf19, Aggf1, Saxo1, Tacc3, Tbc1d23, Or7d9, Shc4, Klrd1, Fat1, Tjp1, Nfkbiz, Ncapg,
Vmn1r220, Tas2r105, Pcdhb12, Or5ac16, Sry, Sec61a2, Rpl22l1, Or52s1, Knop1, Sprr2a2, Amd2, Bcl7a, Mlst8, Cym, Fam204a, Azin2, Tgif1, Slc67a1, Cacng4, Dok5, Utrn, Pcdhac1, Trps1, Vmn1r87, Atp10d,
Cst5, U46068, Gnas, Cfap263, Rpl27a, Pclo, Rps15a, Id2, Ccl17, Plxna1, Brd3, Tle4, Dgke, Aldh1a7, Dennd1c, Dbndd1, Krtap22-2, Uba1y, Hsd3b5, Fgf3, Taok2, Prss1l, Ptgds, Chn1, Vmn2r51,
Inava, Senp5, Lgals3bp, Armcx1, Ucp2, Vmn1r40, Clec4b2, Zfp654, Cep20, Speer4d, Srp14, Epx, Ntm, Aard, Slc38a11, Or4c35, Or4c11c, Or9k7, Hydin, Lsm2, Prr16, Kbtbd8, Txlnb, Fbxo34, Or5ae1,
Zfp106, Csn1s1, Lmln, Cyb5r2, Psg26, Ssxb15, Sp4, Smim26, Adcy10, Plet1, Rarres1, Or4b13, Gm1527, Il22b, Or8c11, Magee2, Or5k1, Syngr1, Nucks1, Olfr242, Fnbp4, Ank1, Grid2, Brinp3, Gucy2f,
Cep295, Pramel31, Golga7b, Ythdf2, Vmn1r228, Srgap2, Slc6a2, Ambn, Or4d10b, Ptpru, Zp2, Get4, Or2ag20, Akap14, Irx4, Pm20d1, Nat8f4, Megf11, Nol12, Pum3, C1rb, Tyw2, Pira11, Pcdhga7, Zfp1006,
C87414, Cyp2d11, Pramel15, Rln3, Rbm17, Nol4, Chchd7, Myh1, Or8b56, Or4a79, Wee2, Chd7, Col23a1, Iqcf1, Mpped2, Defb39, Sgms1, Actr5, Cxadr, Mlip, Cdc50b, Lingo3, Gbgt1, Exosc3, Or8g2,
Krtap9-20, Chchd3, Yap1, Zfp697, Lcn3, Defb18, Nts, 1700013H16Rik, Zfp617, Sfn, H2-T23, Cysltr1, Srd5a2, Thoc6, Kdm4b, Tmem231, Bcl11b, Fxr2, Zdhhc19, Mmp15, Chad, Glipr1l1, Vmn1r253, Or8k30, Krtap31-3,
Snrpn, Arhgap1, Or6c65, Dnajb4, Pilrb2, Or8g23, Vmn2r26, Pacs2, Vmn1r34, Strbp, Mtx3, Vmn1r232, Drg1, Vmn1r30, Usp17lc, Snu13, Vmn1r128, Trim15, Vmn1r38, Ttc29, Pmepa1, Cacna1e, Orai3, Vma12, Cebpz,
Apcdd1, Or8g17, Gpr155, Cct2, Or3a1c, Ces1b, Taar8a, Snx7, Or10d4c, Or1e35, ENSMUSG00000068790, B3gat2, Tm7sf3, Mmp16, Zfp503, LOC100041550, Vmn1r125, Or12d16-ps1, Or4s2b, Srprb, Rbm46, Snx12, Kcnq2, Kif2b, Or5p58,
Osbpl11, Cdh9, Il11ra3, Cimip3, Cyp4a30b, Il18, Lrrc40, Dydc2, Ccser2, Yipf5, Slc2a13, Gm826, Hyal3, Vmn2r100, Vrtn, Usp20, Pcdhb7, Gimap1, Tyrp1, Cfhr4, Mrpl45, AY761184, Polr2d, Gjc2, Mrgprb1,
Timm21, Awat1, Actbl2, Magel2, Fam98a, Or5w1b, 1810014F10RIK, Or5p69, Kpna1, Gja6, Dpy19l1, Mrgprb2, Lrrn3, Or2w25, Or8g35, Ttf1, Spred3, Or8k39, Wdr93, Cd300a, Or5p55, Rnf17, Tbc1d20, Bloc1s5, Phc3,
Or5m13b, Nxf7, Krtap13, Sncaip, Drc8, Slc26a4, Clasp2, Gnb4, Pabpc2, Trim13, Ptges3l, Tceal5, Serpina11, Chd2, Iqgap2, Gcnt2, Septin11, 4930555G01Rik, Dnah5, Kcnt1, Mgat1, Qrfpr, Trpm5, Ppp2r3d, Pigw,
Nxt2, Pde1a, Pigt, Pop1, Or10j7, P2rx4, Rbm31y, Pcdhb9, Or5w16, Thap12, Cyb5r1, 4933409G03Rik, Stfa2, H2-Q8, Or6c6c, Arrdc3, Vmn2r31, Nos2, Vmn2r116, RBMY1A1, Tmem63c, Mrps22, Ptpn13, Sdc2, Or10q1,
Cd209b, Nudc, Scfd2, Synpr, Habp4, Serpine1, Or6c5c, Or4n5, Gkn3, Zik1, Or5v1b, Or5ac19, BC022687, Or2ag17, Aebp2, Gpr176, Vmn2r14, Txnip, Idi1, Vmn2r25, Vmn1r52, B9d1, Or5k3, Cysltr2, Vmn1r175,
Bcl9, Ccnb1, Slc45a4, Etfa, Or5w18, Ackr1, Bbs2, Hmmr, Slc37a3, Rbm42, Palb2, Glrx2, Or10g1, Thrb, Wars2, Chchd1, Clec18a, Hmx2, Trmt11, A1cf, Hc, Tcf7l2, Cacng6, Klhl5, Ccdc68,
P2ry12, Dexi, Lratd1, Vmn2r35, Fam25a, Gpr22, Col20a1, Anapc1, Sphkap, Cdr1, Prelid3a, Rnpepl1, Elavl4, Slc7a3, AW112010, Or7g28, Cyp2d9, Fbxo27, Bcl7b, Htra4, Hey2, Hdhd2, Whrn, Cstpp1, Tesl1,
Anxa1, Stat4, Or7h8, Vmn2r89, Rps6ka6, Htatip2, Armc2, Bsph2, Spin1, Cdh17, Usp8, Dna2, Rnf180, Ankrd42, Plod2, Pcca, Nuf2, Atp6v0e2, Tfpi, Or13n4, Stoml2, Taar4, Chst11, Vmn1r223, Calcrl,
Or7g32, Nmb, Or11l3, Prim1, Spmip7, Arl5c, Vamp3, Or10d1, Cst8, Rcsd1, Nav2, Vmn1r3, Scpppq1, Fis1, 1700006A11Rik, LOC100040031, Hoxc11, Vmn1r184, Prpsap2, Zfp386, Or5w14, Vmn2r18, Or9g8, Iws1, Prl3b1,
Pfdn4, Gpsm2, Lce1b, Bmi1, Rhox4a, Apip, Vbp1, Cenpl, Rttn, Rtp1, Rpl17, LOC100040223, Or5p1, Psmb6, Rnf19a, Brd4, Gcnt1, Tirap, Or11h23, Vmn1r21, Krtap9-22, Olfr899, 4930522H14Rik, Wasf3, Ermap,
Zfp764l1, Gm8369, Timd5, Tk1, Pou6f2, Serpina3g, Dck, Or52z13, Vps35l, Kdm3a, Ccdc202, Parp11, Aig1, Tubb1, Meiob, 4930503E14Rik, Or12d2, Zfp143, Caap1, Ptgs2, Myef2, Galnt9, Ppp2r3a, Speg, Hapln2,
Sult2a6, Oaf, Il1rn, Scgb2b26, Or52m2, Oog4, Cyp26c1, Teddm2, Dnajc24, Or5w20, Zcchc8, Pfn1, Fcrla, Fcrl1, Nr2c1, Akr1c14, Lce1l, 4921524L21Rik, 1700123O20Rik, Rras2, Fez2, Adam24, Ifna12, Nr3c1, Ccnl1, Or4c112,
Retsat, Ctsr, Bhlhe41, Lipk, Atp8b5, Speer2, Ccnb1ip1, Zfp987, Fbxo9, Ccz1, Epb42, Fanca, Stfa3, Prl2c1, Pcdh18, Gm6760, Apoh, Pdgfrb, Ssxb9, Vmn1r174, Akr1c6, Krtap5-2, Or7g21, Slco6c1, MGC107098,
AI597479, Amy2b, Upp2, Cwc22rt6, Etv1, Nfat5, Serpina7, Reg3b, Trmt10a, Or52s6, Prl8a8, Vmn1r198, Brap, Bglap2, Chrna2, Braf, Slc26a5, Or14j7, Adam28, Or1e1c, Oxgr1, Or4n4, Or10ab5, Trdn, Laptm4b,
Rrs1, Ptx3, Lamtor3, Ssxb8, Galnt11, Tecta, Myoz2, Hipk2, Gip, Samt1b, Tigit, Ifna16, Dhx33, Myh15, Eif4b, Dzank1, a, Slc6a13, Dsg1a, Pcdh20, Hoatz, Sp140, AF529169, Vmn1r127, Crat,
Vma21, Wfdc16, Rorb, Rhox13, Col1a2, Rffl, Vmn1r157, Map2k6, Tbcel, Slc25a20, Or8h10, Lce1d, Mrps18b, Cr2, Tor1aip1, Or51l4, Atoh7, Spink1, Abi1, Ino80d, Fgf10, Slc27a6, Ccdc22, Msh4, Or51f2,
Olfm3, Aadacl4fm4, Hook3, Palld, E030025P04Rik, Gm5124, Sv2b, Tmem214, Ms4a4b, V1ra8, Stc2, Zfp184, Acot3, Rbm15b, Zfp367, Or4k45, Tpd52l2, Fgb, Ctla2a, Ccdc170, Gypc, Taar8c, Vmn1r-ps103, Vmn1r6, Eml4,
Apmap, Zfp532, Tmt1a, Or5b112, Grm4, Or10j5, Vmn1r180, Or5p6, Cwc22rt3, Tm4sf20, Pou3f4, Or6c68, Pi15, Ppfibp2, D630045J12Rik, Vmn2r12, Zbtb12, Eppk1, Rdh14, Sash3, Thop1, Adgrf1, Ifna6, Stk35, Or4x15,
Nlrp2, Cep164, Rhobtb3, Phc2, Hsd17b10, Pin1rt1, Grm3, Spc25, Ankrd37, Ankrd49, Vti1a, Rapgef2, Hgd, Asz1, Zfp105, Nfu1, Capn7, Tmem87a, Tnfrsf19, Relch, Tecrl, Ces2b, Tas2r113, Or8b49, Sorbs1,
Cep97, Krtap3-1, Mageb6b1, Strip1, Nkx6-2, Or4d5, Cyp2a22, Lztfl1, Grin3b, Mup4, Tigd2, 2010106E10Rik, Snai2, Ugt2b36, Pot1a, Rab6b, Sh3bgrl, Lin7c, Ugt2a2, Zfp408, Aqp11, Saxo4, Tanc2, Rp1, Slc20a2,
Calm3, Or5t17, Invs, Rpl41, Nup62cl, Lca5l, Mrm2, Wnt6, Or2bd2, Kcnmb1, Ugt2b5, Vmn1r243, Polr2m, Tmem260, Vmn1r259, Gm5916, Smr3a, Trim66, Nudt1, Tcp10a, Vmn1r95, Xirp2, Sumf2, Vmn2r39, Opalin,
Or4e5, Olfr900, Srgn, Uaca, ABP1, Zbtb46, Vmn2r74, Vmn1r139, Sipa1l3, Or10ag58, Diaph3, Asf1a, Lrwd1, E2f5, Semp2l2b, Hsd17b14, Thoc1, Atcay, Specc1l, Ctnnb1, Hoxb3, Ttc4, Tex16, Gm5347, Or4p22,
Ifnlr1, Vmn2r45, Cep85l, Scn7a, Ripply3, Col9a2, Speer4f1, Atp6v1d, Fpr-rs3, Lepr, Usp53, Noc4l, Ctsb, Or5b104, Or52p1, Ilrun, Tdrd7, Or12k5, Cyp21a1, Armc1, Tnfrsf14, Slc6a20a, Magea9, Ctif, Cyp2j12,
Gdpd2, H1f7, Or5h18, Adam6a, Tcf4, Matcap2, Ik, Tctn3, Sim1, Defb5, Mbl1, Prickle2, Hebp1, P4hb, Or4a73, Or8k17, Xbp1, Cldn23, Cabin1, Fxyd4, Aldh5a1, Kbtbd6, Nlrp14, Yif1a, Ralgps2,
Eps15, Stk39, Hoxb4, Vrk3, Tox4, H4c1, Lrrc9, Or51g1, Mst1, H2-M1, Rbms2, Tsg101, Lrch3, Psmb2, Samm50

Gene list: CBEPB (mouse)
